iModulon: EutR iModulon
Species: Pseudomonas aeruginosa PAO1
Database: iModulonDB, dataset precise411
Regulator: EutR
Function: Ethanolamine catabolism
Category: Amino Acid and Nucleotide Biosynthesis
Overlap with the known regulon: precision 100%, recall 100%
Method: independent component analysis of an RNA expression compendium
Expression variance explained: 0.24%

Member genes:
- PA5506: hypothetical protein [Transcription]
- PA5507: hypothetical protein [Secondary metabolites biosynthesis, transport, and catabolism]
- PA5508: glutamine synthetase [Amino acid transport and metabolism]
- PA5509: hypothetical protein [Amino acid transport and metabolism]
- PA5510: transporter [Amino acid transport and metabolism]
